# Macrophage, Blood vessel

Organism: Homo sapiens
Source: CellMarker 2.0
Tissue: Blood vessel
Condition: normal

Marker genes (5):
- CDCA3 (cell division cycle associated 3): experiment (PMID 32678909)
- LGALS3 (galectin 3): experiment (PMID 32981416)
- CD68 (CD68 molecule): experiment (PMID 32981416, 33296022)
- ADGRE1 (adhesion G protein-coupled receptor E1): experiment (PMID 32678909)
- C1QB (complement C1q B chain): experiment (PMID 32678909)

Cell Ontology: CL:0000235
Papers: Single-cell RNA sequencing reveals the cellular heterogeneity of aneurysmal infrarenal abdominal aorta. Cardiovascular research 2020 (PMID 32678909) | Microanatomy of the Human Atherosclerotic Plaque by Single-Cell Transcriptomics. Circulation research 2020 (PMID 32981416) | Inhibition of macrophage proliferation dominates plaque regression in response to cholesterol lowering. Basic research in cardiology 2020 (PMID 33296022)
